phosphoglycolate phosphatase activity
Escherichia coli K-12, Gene Ontology annotations

Catalysis of the reaction: 2-phosphoglycolate + H2O = glycolate + phosphate.

Identifier: GO:0008967
Parent terms: is a phosphatase activity
Aspect: molecular function
Evidence codes: IBA biological aspect of ancestor; IDA direct assay; IEA electronic annotation

Genes annotated directly (2):
- gph (phosphoglycolate phosphatase): enables, IDA PMID:13129953; IEA; IBA
- yrfG (purine nucleotidase): enables, IBA
